Transcription factor: Prdm14 (PR domain containing 14)
Species: Mus musculus
Database: TFLink, small- and large-scale evidence

Targets (2946):
Srebf2, Cnbd2, Apc, Dgkk, Fscn2, Laptm4b, Hvcn1, Prdm4, Hlf, Nrxn2, Casq1, Tut7, Lrp5, Wdr54, Tmcc1, Il7, L3hypdh, Klf13, Cox5a, Dtx3l, Syt7, Rln3, Foxred2, Itga1, Tln1,
Sspo, Map7d1, Zfp182, Pex5, Rbpj, Dnai7, Rps25, Ncapd2, Ankfy1, Xpnpep2, Slc43a1, Nr1h3, Hacd1, Clk1, Sin3a, Rnf10, Zkscan5, Myg1, Rdx, Ttc7, Ikbkb, Tigit, Gata3un, Tenm4, Gm14401,
Tulp4, Fxyd6, Xiap, Chn1, Abcf2, Vangl1, Izumo2, Meis1, Fbxl2, Tmem132d, Slc6a21, Trip12, Opa3, Adamts16, Ccne1, Cfp, Fgd1, Afdn, Fat2, Elovl7, Psmd5, Cyp2s1, Gprc5c, Slc35a3, Manba,
Sh2b1, Rai14, Coro1c, Lrrk2, Neurod1, Traf3ip2, Atp5mg, Map3k7, Ak7, Ar, Mob4, Itga5, Gucy1b2, Thap3, Pdgfa, Scnm1, B3galt5, Noct, Ubl7, Samd8, Zbtb24, Nfyc, Rpl26, Amt, Meis3,
Necap2, Syngr3, Sh2d4b, Gabrg1, Foxh1, Lamb1, Rab14, Fam110a, Tmco1, Ndel1, Dkc1, Hapln2, Cerkl, Arhgef10, Ppox, Asap1, Slc25a30, Mrpl28, Slmap, Lamc2, Psap, Get4, Pla2g5, Sigirr, Srrm2,
Sik3, Slc25a53, Ppp2r5d, Slc17a5, Nr0b1, Cox6b2, Lpar1, Ube2b, Rab24, Lsm14a, Rapgef2, Lhx9, Ube2m, Ankrd33b, Tob1, Doc2a, Npr1, Lrrc8d, Arap2, Fxr1, Plxna1, Dpm3, Cdc42ep5, BC034090, Gbp2,
4933428G20Rik, Ifitm7, Fh1, E2f2, Ssbp2, Lrrc34, Fam221a, Nell2, Wipf2, Slc40a1, Ntn1, Slc39a10, Iqce, Urm1, Fads3, Psat1, Sgsm3, Rlim, Angptl1, Vldlr, Hnrnpab, Mta2, Tuft1, Irx3, Ints3,
Eno2, Ifi35, Pik3cb, Jarid2, Ssr2, Snx20, Ogfr, Pfkfb2, Gimap6, Ppp1r1a, Dact3, Zmynd11, 2210418O10Rik, Rbbp7, Acbd4, Gng2, Uqcc6, Gsg1, Aldh3b2, Mmp23, Pax9, Stra6, Chrdl2, Hip1, Duox2,
Ppm1h, Cmpk2, Gbe1, Aldoc, Niban1, Cyp2ab1, Akap13, Tmem50b, Bag1, Slc1a4, Ppm1b, Gfra2, Gramd1a, Utp23, Neurog1, B4galnt4, Zdhhc22, Bcar3, Lrpprc, Wdhd1, Glb1, Trhr, Gnai3, Cntn2, Sdr9c7,
Rarg, Crlf3, Id3, Nanos3, Ccn3, Idua, Npr3, Clec16a, Sema5b, Nkain4, Acaa1a, Evi5, Knop1, C1galt1, Mecp2, Dok2, Hsd17b10, Rpl13, Brca2, Dctn1, Dlx5, Dcdc2a, Paox, Slc29a4, Emp1,
Prps1, Isl2, Magi2, Zfp367, Pofut2, Adgrg1, Trmt9b, Usp9x, Il2rg, Phactr2, Gimap9, Phka1, Tprn, Mad1l1, Ppfia4, Stac3, Trio, Inpp5f, Ctbs, Hgh1, Vwc2, Mest, Dcaf11, Srrm3, Sh2d5,
Mtf2, Ide, Trim44, Sh3bp1, Entrep2, Gid8, Srsf9, Nrg2, Far1, Tal1, Kmt5a, Gpbp1, Prss42, Alkbh4, Gpd2, Ninj1, Ankrd22, Mark1, Nprl3, Fam98c, Grb10, Pif1, Shcbp1l, Vmn1r223, Spata2,
Cand1, Trim27, Gmeb1, Gpc6, Serpinb8, Ptpa, Cox11, Rnf157, Slc66a2, Diaph2, Acvrl1, Fbxo25, Slc27a3, Abca8b, Mip, Ppp1r35, Utp25, Gjb3, Heg1, Mapre2, Tmem266, Zbtb47, Mllt1, Dnmt3l, Ube2z,
Esrp2, Pemt, Mgat5, Gemin7, Gm9925, Trpv2, Egr1, Ank2, Aebp2, Sdcbp2, Wrap53, Slc6a6, Acot1, Mllt11, Csdc2, Ttpal, Lrrc3, Slco5a1, Ung, Spcs1, Cdk5rap1, Ehd4, Acvr1, Ctnnb1, Lhfpl7,
Cul5, Mbd6, Lzts2, Nipal3, Srgap2, Lrrc23, Tmem208, Fmr1nb, Socs7, Pdpk1, Dusp1, Gm867, Dlgap3, Tmem145, Bola1, Nol3, Clstn3, Arhgef2, Tafa3, Mdk, Metap2, Pcdhga6, Sh3tc1, Lpcat1, Arel1,
Tmed6, Cbfa2t2, Ndfip2, Fam78a, Nfkbiz, Aldh7a1, Ephx2, Zfp707, Gm8113, Slc25a5, Celf6, Tvp23a, Rnf2, Col13a1, Igsf23, Slc39a1, Gmfg, Tns4, Tnfrsf14, Ndufb5, Mycbp, Eml2, Phb2, Trim17, Ccdc40,
Tgfb1i1, Setd3, Wwc2, Marchf11, Plekhg5, Mcf2, Arhgap39, Nsd2, Thtpa, Smurf1, Ankrd44, Wnt5b, Scrn1, Reep5, Ppp1r13l, Kirrel2, Copg2, Ano7, Spint1, Bnip3, Fry, A2m, Aldh1b1, Cep78, Myadml2,
Mcrs1, Zcchc7, Unc5b, Phyh, Cimap1a, Gm973, Micos10, Nes, Gata3, Dpcd, Spidr, Syp, Rab11fip1, Cd22, Cadps2, 6330409D20Rik, Rab11fip3, Irx4, Nudt1, Cdh10, Brpf1, Atf1, Bcap31, Odr4, Cbll1,
Rps6kl1, Pcdh12, Zbtb7b, Mrpl43, Tsc22d4, Rbpms2, Arl2, Tppp3, Rsu1, Vbp1, Hdac5, Zfand2a, Anapc16, Sec24c, Mtch1, Ccdc9b, Ppme1, Mkrn1, Smad1, Fanci, Pan3, Rabl2, Usp28, Elf4, Col7a1,
Cd81, En2, Ccdc162, Dnah1, Cfap206, Usp3, Fkbp10, Il36b, Ston1, Bphl, Smagp, Neurl2, Igkv12-89, Chd9, Fscn1, Zfp345, Vps35l, Ppat, H1f0, Parp16, Prickle4, Fubp3, Slc25a21, Rev1, Ppp1r16b,
Atf7ip, Sell, Nucks1, Ilkap, Gm10722, Gnal, Pecam1, Wnt9a, Tdrd9, Gm9996, Relch, Socs2, Rcc2, Tbx5, Adamts6, Phkg2, Spink1, Stk24, Chd7, Prss50, Smpd2, Gdi2, Lrtm2, Eif4e, Ccsap,
Timm50, Caps2, Golga1, Pltp, Btn1a1, Itgb7, Panx1, Gm21969, Pitpnm2, Ldha, Brd1, Ccdc83, Pax6, Ercc1, Rps6ka1, Dixdc1, Tapbpl, Brox, Ndufb2, Krt79, Uts2r, Tmem204, Ccnl1, Ube2r2, Cdkl2,
Ninl, Lefty2, Gapdh, Tor2a, Espn, Hspe1, 1700001O22Rik, Fchsd1, Sbk1, Senp7, Spata21, Tmem37, Prickle1, Zfp263, Fgr, Chst11, Map2k7, Tmem131, Cbx5, Hnrnpk, Calu, Foxr1, Zfp764l1, Snx33, Cdc42bpg,
Usp48, Zfp27, Ttc23, Calr4, Zmiz1, Csad, Pxylp1, Dnmt3a, Lrp2, Cox6b1, Tob2, Mkx, Pdia6, Zswim6, Robo4, Usp2, Srsf11, Ephb6, Gga3, Ppp2r2b, Adipor1, Elp4, Cnot9, Daam1, Adgrl1,
Zfp771, Igf2bp2, Gm29427, Eef1d, Gli2, Tmbim6, Pgbd1, Foxn2, Ier3ip1, Tmem138, Gbp9, Cilp2, Zfp518b, Serpinb9b, Slc25a22, Ptk2b, Cspg5, Fgf1, Prmt8, Pfkp, Micall2, Atp5mf, Pklr, Unc13c, Zdhhc18,
Nek2, Lrriq4, Ash1l, Igsf8, Igdcc3, Nsd1, Slc12a8, Tmem81, Tmsb10, Uhrf2, Tmem63a, Soat1, Strip1, Crygn, Zfp467, Adrb3, Bnip1, Dner, Lxn, Tsx, Lrch4, Zdbf2, Adtrp, Cpz, Mroh3,
Fundc1, Zfp644, Dhcr7, Mtx1, Cc2d1b, Slc23a4, Lrrc8e, Plekhh3, Tradd, Polm, Dlgap1, Eps8, St8sia3, Tuba1b, Ly6g6c, Or13c25, Hypk, Ebf1, Aktip, Pafah1b3, Diaph3, Prokr1, Fbxo5, Osr2, Anxa11,
Myb, Ctnnd1, Cdc20, Nlk, Triobp, Eif4ebp2, B4galt3, Zfand5, Dedd, Igf2, Usp22, Tbc1d9, Gm37240, Ccdc85b, Taf8, Ifitm1, Folr1, Rasl11a, Cep120, Id2, Cox5b-ps, Nae1, Trim14, Cplx3, Hmgcl,
Ms4a5, Kat2b, Pard3, Cyb561, Amotl2, Lhx1, Vgll1, Vrtn, Gde1, Mme, Slc38a2, Fam111a, Tgm3, Ston2, Gm9, Mthfd2, Hoxc9, Uba3, Ap1s1, Mepce, Eef2kmt, Ank1, Tnrc18, Wbp1l, Got1l1,
Ms4a13, Lig3, Myo10, Adgrl2, Adgrb1, Pex13, Son, Fancd2os, Hsd17b2, Ndufa7, Cdx1, Prdx2, Emp3, Sh2d3c, Arl4c, Gna15, Csrp1, Atg16l1, Zbtb26, Art5, Coq8b, Cops6, Large1, Kcnj5, Pam,
Zbtb18, Kndc1, Dip2c, Fgfr2, Map3k14, Foxb1, Mcts1, Tmprss5, Gjb5, Acsl5, Susd6, Cd109, Col2a1, Gm16253, Gpr45, Dbp, Plcxd2, Usf3, Nol4, Rgma, Noxo1, Alg12, Scn1b, Amer1, Smim41,
Degs1, Atrx, Med24, Trp53i13, Rnpep, Resp18, Sox4, P3h1, Utf1, Gabrb3, Oxct2a, Tmc4, Zfp946, Syvn1, Nap1l5, Skor1, Ttc39a, Ankhd1, Enkd1, Galnt17, Qrich1, Wwc1, Rnf125, Gsx1, Pitx1,
Gm14393, Edn2, Actb, Pax8, Aurkaip1, Arhgef3, Ahsa2, Cplane2, Areg, Ift80, Alg5, Cog7, Mfsd6, Cyb5rl, Tesc, Cth, Cfap221, Cluh, Emd, D630045J12Rik, Afmid, Zfp40, Rere, Herc3, Rpia,
Cyp2t4, Apoe, Fgf3, Shisa2, Vtcn1, Cxcl11, Srarp, Cyth2, Hibch, Myc, F5, Pot1a, 1600014C23Rik, Prrt2, Grin1, Gm20509, Stap2, Ggt6, Dpf3, Smad3, Plek2, Enox2, Mettl15, Zfp1, Schip1,
Rtp3, Nxn, Tmem98, Acot7, Grsf1, Kcng4, Gnb2, Mlip, Plxnb1, Krt18, Cep128, Dnah14, Amotl1, Dlg3, Hnmt, Wdr62, Capn10, Por, Lrrc26, Tada1, Septin6, Abi1, Cfap161, Tubb4b, Srsf10,
Ormdl2, Pold1, Wnt8a, Gatad2a, Igsf3, Tent5d, Ppp1r9b, Tbcc, Syk, Dennd4c, Rabepk, Tom1l1, D430041D05Rik, Adora2a, Slc9a8, Tmub2, Grin2a, Lpgat1, Shf, Mapkapk5, Tor4a, Kalrn, Polr3f, Vps37d, Stx5a,
Rbm19, Il17rb, Ctsa, Smpd5, Rnf217, Pias4, Mef2c, Rragc, Prex1, Fbxo17, Sulf2, Mrpl48, Efhd2, Sarm1, Ralgapb, Tfrc, Celsr2, Hacd3, Spr, Sec31a, Kcnf1, S1pr3, Cfap97d2, Amz2, Epb41l5,
Phlpp2, Olig3, Snai2, Vdac1, Jak3, Insm1, Atl2, Pip4p2, Mcrip2, Agap1, Sox9, Tmppe, Zfp523, Nmnat2, Clip2, Kat7, Klhdc8b, Nav1, Ndrg4, Kcnk4, Ripply1, Podxl2, Yif1a, Traip, Tet1,
Ssrp1, Lamc1, Arhgap1, Pde4a, Abce1, Mycl, Hsdl1, Ddhd2, Adgra3, Rpl35, Slc25a40, Stoml1, Meiosin, Leng1, Ccnd2, Cox10, Penk, Pdlim1, Ppp1r16a, Dpep1, Rlf, Dnajc6, Myd88, Rcbtb1, Nags,
Psmd11, Gm10428, Alpk1, Wfikkn1, Gm42688, Birc5, Mgst1, Rps28, Arhgef1, Or2t26, Cdkn1c, Otop1, Slc25a25, Porcn, Gata4, Dipk2a, Galnt14, Ankrd13a, F8, Cxcr4, Atf2, Taf5, Ube2d3, Tbc1d31, Prep,
Abca7, Aox1, Gngt2, Lama1, Pdlim7, Carf, Tmem184b, Slc4a8, Dtymk, Elovl6, Pus1, Terf1, Wnk4, Cimip2b, Rpl23a, Prdm14, Slc38a1, Actr3, Slc7a2, Gtpbp3, Helz2, Cox4i2, Ppih, Pax2, Pde4dip,
Ubb, Cers2, Eef1a1, 9130230L23Rik, Inip, Alas1, Srebf1, Pigv, Irx2, Smim1, Megf11, Cdhr1, Ctdspl, Pla2g10, Cklf, Pstpip1, Parp3, Runx1t1, Mapk9, Tgif1, Rhog, Lrrc71, Miga2, Arpc4, Lasp1,
Zfp945, Med12, Klhl13, Mapk1, Pde8a, Sms, Chd5, Elk1, Klf8, Gbx2, Rsph1, Ankrd39, Grb2, Slc30a2, Pdia3, Lrrc61, Neurog3, Slfn9, Dap, Cd164l2, Nfasc, Tdrd3, Teddm2, Pik3ip1, Syngr2,
Phykpl, Wfdc2, Wnt2b, Midn, Krtap3-2, Slc46a3, Cdh22, Tbc1d2b, Fermt1, Habp4, Cd37, Kxd1, Usp49, Sorbs3, 4833439L19Rik, Cyp2w1, Myo6, Fgfrl1, Btaf1, Tnpo1, Fgf23, Lysmd1, Twf2, Coq10a, Gpt2,
Lrrk1, Inhbc, Chst8, Nudc, Xrn1, Xpo4, Ubxn11, Zfp513, Rnd2, Smad7, Mxi1, Ppia, Rell1, Upp1, Atp5pf, Ldlrad3, Gpx8, Phf3, Gm20604, Ebf4, Zfp536, Meox1, Cdh1, Tle4, Kcnk13,
Zfp750, Arl3, Tmeff2, Mymx, Llgl2, Gas2l1, Mylpf, Cpsf4l, Evl, Pcdhgb6, Wbp2, Col26a1, Exosc8, Stk40, Crocc2, 1700028J19Rik, Atxn2, Asb16, Dhx32, Gna11, Agap3, Ik, Rbbp6, Eras, Hoxb3,
Kctd8, Arfgap3, Tm6sf1, Armc6, Ptpru, Slc2a3, F2, Hexa, Tnfrsf25, Tmem40, Kdm4c, Ube2a, Iqcf6, Xylt1, Zfr2, Grcc10, Ywhaq, Pcdh1, Myod1, Ntn3, Rplp1, Plgrkt, Gdi1, Col5a3, Cln8,
Ywhag, Spz1, Map1a, Cfap157, Ptges2, Babam2, Prox1, Vav2, Myo18a, Cspp1, Pcsk4, Supt5, Zfp689, Larp4b, Denr, Runx2, Zfyve26, Mef2d, Usp10, Lamp1, Ecm1, Stmn1, Reep6, C2cd3, Mvp,
Krt15, 4933427D14Rik, Zfp787, Lrrc49, Cyp4f16, Jkampl, Tcn2, Zc3h7b, 1810062G17Rik, Agap2, Inppl1, Pigl, Trim66, Dsg2, Epha10, Pdcl3, Arsg, Uchl1, Rbm39, Foxn3, Kdm2b, Rps11, Dynll2, Cdk5r1, Nub1,
Lrrc7, Chd2, Mesd, Spo11, Crebzf, Eif1a, Pfkm, Ptbp1, Snph, Qdpr, Slc30a3, Nckap5l, Pbk, Ehbp1, Gprc5a, B3gnt9, Tuba1c, Prrc2b, Uba1, Prkci, Msto1, Sowahd, Rapgef3, Ptprz1, Sema4d,
Pgs1, Tsn, Sgk3, Lgi1, Plpp1, Pipox, Pkp4, Ank3, Sos1, Ado, Crxos, Sema4g, BC025920, Akap12, Abcb4, Nsun2, Cndp2, Fbxo34, Ubl3, Pld1, Adamts7, Adamtsl3, Maskbp3, Birc6, Grn,
Slc39a13, Mix23, Fam81a, Ccdc24, Dis3l, Syne3, Insc, Gas1, Cox5b, Ncoa4, Bpgm, Tbr1, Tut4, Tiparp, Slc7a7, Crebl2, Nod2, Sox1, Pdcl2, Fmo5, Cyth1, Rdh10, Fam76a, Tmem269, Hsd17b14,
Ndufv3, Socs3, Zbtb32, Mdh2, Golm2, Myl4, Cish, Slc7a3, Hps3, Atad3a, Gm11175, Lin28a, Cd151, Cebpa, Pdzd2, Or8u8, Pign, Tbc1d1, Mtrex, Spem1, Pycr2, Cimip2a, Syt1, Ercc4, Pdxp,
Dmc1, Frzb, Hmgcs1, Plbd1, Matr3, Cip2a, Rara, Gnat1, Dtx1, Spink8, Tph1, Tagln3, Coq9, Smbd1, Ntmt1, Hook2, Pbrm1, Chi3l1, Glt8d2, Rbpms, Gch1, Mcts2, Mcoln1, Or10am5, Dock6,
Rufy2, Slc6a4, Ift81, Gm10720, Wdr77, Slc67a1, Mars2, Garre1, Axin2, Tcf4, Zfp395, Tcf3, Galnt2, Limd2, Zfp710, Tmem168, Ccdc6, Hps4, Mb21d2, Nphs1, Rnf112, Ipmk, Eri3, B3gnt5, Cyb5b,
Slc25a43, Lsp1, Macf1, Lemd3, Apbb2, Slc34a3, Lenep, Epb41l1, Arl4a, Urgcp, Baz2b, Mlana, Hmbox1, Nanog, Eci1, Setd2, Polr1d, Tpd52, Plekha8, Gm17349, Vsig10, Cyp1b1, Gprin3, Lgals7, Osbpl3,
Kcnip2, Ahdc1, Sh2b3, Krt222, Cd180, Ryr2, Dock11, Arhgef19, D130052B06Rik, Ireb2, Gtf2ird1, Tead2, Vwa5a, Dcst1, Hyal1, Tada3, Mtg2, Rragb, Ube4b, Alox5ap, Atp6ap2, Hexd, Jakmip3, Smad6, Macrod1,
Sptlc2, Hcn4, Exoc3l4, Echs1, Prkch, Heatr1, Ndufs6, Ctc1, Scn2a, Tex261, Dppa5a, Nipsnap3a, Ralgps2, Ttc39d, Krtdap, Fiz1, Mapk14, Hccs, Dennd4a, Azin1, Thra, Chdh, Acsf2, Tcf15, Sema6a,
Ssc4d, Cd302, Capn12, Tamalin, Rcn1, Thnsl2, Gripap1, Cacna2d1, Git1, Flot1, Gins2, Ubap1, Tnk2, Mthfd2l, Nat8f1, Smco4, Rab25, Slc30a10, Selenos, Ctsk, Kif2a, Gbp8, Nfkb2, Ccn1, Etl4,
Trim13, Cxcr3, Hsdl2, Hs2st1, Snapc4, Tdrp, Trim43b, Hsd17b11, Ldhb, Cttnbp2, Bag3, Xrcc6, Ndrg1, Sema3b, Rassf4, Gpr68, Dmrt3, Cldn3, Acbd6, Naca, Arhgap24, Slc35g1, Senp5, Agpat4, Mrpl12,
Spns1, Tmem120a, Tgm4, Mettl27, Zkscan2, Bbip1, Samd4, Gpr20, Ccdc85c, Mroh6, Timp4, Vps13d, Agbl4, Anxa5, Fxyd3, Tmem88, Limch1, Ror2, Eif2d, Stum, Lmbr1, Fryl, Armcx4, Ppil6, Ppil1,
Mapk8, Rmc1, Tle6, Mlf2, Tfr2, Cryge, Mfap3l, Acacb, Calcrl, Ppp1r42, Or8b49, Pkd1l3, Commd3, Akap11, Cntf, Tnnt1, Syde2, Lgals1, Hsp90aa1, Amd1, 1700109H08Rik, H2bc27, Rars1, Glrx3, Tnnt2,
Rax, Zfp827, Tert, Tmem121b, Eps15, Cers5, Gga1, Klf9, Immt, Styxl1, Hspa4, Defb1, Slc35e1, Bst1, Slc2a1, Myo1h, Hivep1, Hps1, Tmc6, Rusc2, Septin9, Tbc1d24, Smim11, Morn3, Gse1,
Rnf114, Nbl1, P3h4, Ptch2, Luzp1, Fbxo15, Dysf, Slc39a14, Sestd1, C1rb, Slc60a2a, Tns1, Tmem201, Fam174b, Agps, Ggact, Rrp15, Tubb2b, Parvg, Zfp568, Mrps21, Atp6v0a4, Pigm, Top3b, Frmpd1,
Stk35, Ccdc148, Tle2, Med7, Siglecl2, Grm8, Kctd10, Nacc2, Aqp6, Dapp1, Irf9, Enc1, Syt8, Selenov, Nxf7, Rad51b, Scd1, Rasa2, Izumo1r, Snupn, Cox7a1, Usp31, Kctd4, Txlnb, Rab39a,
Ampd2, Odad1, Ca7, Slc39a4, Zfp608, Gpx1, Hyi, Arid3a, Camk2n1, Rnf207, Itm2a, Serpine1, Sptbn1, Ralbp1, Zfp60, Extl2, Atp8a1, Dnajb1, Agrn, A4galt, Ano6, Pou2f1, Mtcl1, Msln, Desi1,
Ednrb, Cdc14a, Stk32b, Chmp3, Mterf3, Batf2, Pawr, Ptch1, Rap1gap, Ice2, Lats2, Bco2, Pml, Hmces, Glt1d1, Rbm47, Rnf212, Dcp1b, Clns1a, Cenpu, Leprotl1, Prss8, Lypd1, Map3k5, Nrdc,
Gpr4, Mnmip1, Znrf1, Cdk15, Nxph3, Rbm26, Them7, Sim1, Ak1, Hdgf, Slc9a2, Sox7, Cenpw, Dag1, Acp5, Rigi, Isg20, Tceal8, Gdpd2, Tomm22, Zfp423, Htra1, Wdr83, Tbx15, Slc13a2,
Tars2, Slc3a2, Coq8a, Moxd1, Pla2g6, Epcam, Tmem177, Ubash3b, Ppp1r26, Alpk3, Crls1, Card19, Gnai2, Trim71, Primpol, Abcb8, Spint4, Ipo9, Nudcd2, Tk2, Vstm5, Icam4, Mical1, Nisch, Dsp,
Tmed4, Pigs, Jak1, Lrrc2, Get3, Nupr2, Fam169a, Dad1, Pkd1l1, Brdt, Golga7, Cbs, Il25, Zfp9, Lmbrd1, Tbl1x, Ptpn6, Ebp, Nphp4, Ccdc190, Csde1, Usp1, Syt16, Mad2l1, Arap1,
Trim43c, Eny2, Mgarp, Nova2, Gm21981, Mmel1, Slfn5, Hspd1, Pcdhgb7, Tbccd1, Pglyrp1, Fgf4, Il15ra, Defb26, D630039A03Rik, Gria2, Sowahb, Sowahc, Mapkbp1, Mreg, Dzip3, Aldh1l2, Slc66a3, Fbxo27, Cabyr,
Ctbp2, Gbp5, H2ax, Cnpy1, Camsap2, Chst5, Dst, Rnf185, Synpo, Ggt7, Rubcn, Wwtr1, Tpr, Nap1l4, Camk4, Arf2, Itpripl1, Serinc4, Smox, Kcns1, Igfbp2, Lamtor4, Dars1, Shank1, Dnajb11,
Pcbp1, Igf2bp1, Plin3, Creb3l2, Rfc1, C130032M10Rik, Ehd1, Scp2, Igf1, Poln, Fam13c, Cdca5, Ccno, Pitpnc1, CN725425, Pcolce, Ankrd35, Kmt2a, Mri1, Lrrcc1, Klhdc10, Nrde2, Map4k3, Tstd2, Ints10,
Xpo6, Abi3, Tpm1, Fbxo7, Rhno1, Tesk1, Gpld1, Tmub1, Atg13, Kpna7, Nr5a2, Gadd45g, Rpl11, Il18r1, Itpka, Hnrnpm, Chsy1, Rnf26, Aptx, Gpc4, Smarcd2, Sema4a, Ncoa5, Cdk12, Dph3,
Mapkapk3, Pmepa1, Pum3, Il33, Rpl13a, Wdr12, Tjp2, Ebf2, Itgb4, Spryd3, Glt28d2, Hapln3, Aebp1, Mall, Zdhhc1, Chrnd, Ctdspl2, Ccnt1, Zer1, Nlgn2, Sars1, Dmkn, Arl6ip5, Tmem184c, Klhl21,
Kif16b, Oas2, Fhip1b, Orai3, Sdr42e1, Mllt6, Qars1, Fkbp14, Creld2, Haus8, Uap1, Iars2, Atp5mc2, Rcan1, Esr1, Gtf2i, Nxpe3, Phox2b, Arhgef18, Il1rapl1, Rexo1, Zfp763, Ptprs, Esrrb, Selenoo,
Sppl2c, Arhgap21, Clcn2, Gask1b, Selenop, Unc5a, Cacfd1, Tmem125, Prss27, Shroom3, Bcl2l14, Pprc1, Ago1, Krt19, Syncrip, Elmo2, Cdx4, Zfp609, Msl2, Nin, Mindy3, Hmgb2, Lhx2, B4galnt3, Shld1,
Paics, Pus10, Plagl1, Popdc3, Ptp4a3, Noxa1, Eif4h, Cltc, Ccnd3, Nedd4l, Scara5, Gcm1, Diaph1, Nnmt, Agfg1, Mpzl1, Cacna1a, Usp46, Zcchc14, Ifngr2, Bmf, Fam228b, Bmpr1b, Pih1d1, Emb,
Ap1g2, Rasgrp2, Tulp2, Ranbp2, Eif5, Hc, C1ql4, Akap5, Cox19, Arhgap31, Accs, Eva1b, St6gal1, Kcnip3, Hmx3, Cdc14b, Kdsr, Ednra, Dglucy, Brd2, Extl3, Clk2, Rell2, Zzz3, Ipo13,
Anp32a, Nbr1, Wdr6, Kcnd1, Emg1, Ctf1, Ooep, R3hcc1, Sipa1l3, Ang2, Chn2, Stk39, Tsga10ip, Ephb4, Wdr4, Dcun1d1, Pde4d, Cyp2j9, Trpm1, Dcakd, Prdm6, Chrm1, Crebrf, Csrnp1, Brf1,
C1rl, Aanat, Arid1a, Cdc42ep4, Slc29a3, Tmem39a, Uhrf1, Mybl2, Sh3tc2, Rasgef1b, Smim43, Ciapin1, Bmpr2, Dpy19l1, Pla2g12b, Pelo, Tbrg1, Ppp1cc, Sptbn4, Kif5a, Pla2g7, Atp10d, Wls, Aph1a, Cacna2d4,
Ccdc97, Trp53bp1, Optn, Mrpl58, Apold1, Thy1, Mrpl52, Cblc, Acsl4, Ppm1j, Ywhaz, Hadha, Hnrnpr, Dlat, Bcl3, Sclt1, Sdc4, Kcnh5, Epb41l4a, Wwp1, Mrpl14, Tcte2, Sh3rf1, Lemd1, Phlpp1,
Zfp462, Myo1b, Gck, Spata31d1d, Mrps10, Ass1, Chac2, Prkag2, Atp1a2, Tab2, Pts, Mark2, Atg4d, Hdc, Tcea3, Cmklr2, Oplah, Syne2, Llgl1, Trp53, Zfp825, Srpk2, Mink1, Capzb, Fignl1,
Sertad2, Cnpy2, Uprt, Lrsam1, Sh3rf2, Greb1, Neurl1a, Tspan18, Dsn1, Des, Mras, Whrn, Sel1l3, Foxr2, Arglu1, Ash2l, Rassf1, Dusp13, Herc1, Zfp7, Pank2, Pmf1, Ak2, Tmc3, Fcor,
Yars2, Ints9, Abcb6, Nup214, Tm9sf1, Aire, Anln, Ccdc33, Hnf4a, Exoc3l, Sfi1, Nfe2l1, Irag2, Cimip3, Eif4g3, Lgals3, Asxl1, Slc8b1, Hmcn2, Cyb561a3, Eif2ak3, Hopx, Pdzk1, Cercam, Zbtb40,
Plch1, Cenpq, Kcnj8, H2ac25, Nid2, Srrm4, Sun1, Nutf2, Jmjd6, Plec, Akt2, Ddit3, Krt14, Tmem209, Pde4c, Lsm14b, H2-T13, Cyp7b1, Ovol3, Trpc4ap, Asb7, Tmem120b, Iqsec1, Snx15, Acat3,
Glo1, Zfp512, Usp27x, Nt5c2, Efs, Hoxc13, Cep112, Arhgap45, Cul7, Chuk, Slc6a16, Glul, Capn5, Trim36, Gm49342, Pou2af3, Haus3, Eef2k, Fis1, Hltf, Lif, Aifm1, Ccdc59, Crct1, Rerg,
Ckap4, Erbb3, Ankrd13c, Pfkfb3, Mgat4e, Fgfr1, Csgalnact1, Arhgef40, Gm6871, Dnajb14, Bcl10, Zmym1, Rasl10b, Zfp335, Ptges, Foxp1, Oxnad1, Rps7, Mybbp1a, Rnasel, Mpc1, Grk3, Ufl1, Tmed7, Rbmx2,
Ecpas, Rab34, Nfic, Retn, Nhsl1, Esyt1, Prkar2a, Tnni1, Blvrb, Gm28053, Coq4, Sgms1, Pgrmc2, Cenpv, 4930523C07Rik, Trp53rkb, D930048N14Rik, Cxcl1, Galnt10, Adgrg5, Krt17, Dkk3, Tpi1, Ifitm2, Sema4b,
Slc29a1, Dipk1c, Zbp1, Slc16a6, Pnp, Ube2j2, Tns3, Pom121l2, Dennd6b, Cacnb3, Arid1b, Eif4a3, Swi5, Gpx4, Gpha2, Trim6, Atxn7l3, Xpa, Trbv31, Csf3r, Slc12a4, Camk2b, Ptk6, Rtf1, Ppp2ca,
Stard8, Cnot1, Ttc39b, Phactr1, Vps33b, Stxbp6, Rsl24d1, Phf12, Ctnnal1, Shisa5, Psca, Abhd10, Dzank1, Styxl2, Pvr, Slc26a10, Cped1, Adgra2, Cpeb3, Hipk4, Lrrn4, Zkscan6, Plekha4, Spp1, Mfsd2b,
Arrdc2, Ctsz, Rabgef1, Itgb5, Abhd2, G2e3, Ankrd52, Zhx2, Pphln1, Eif4g2, Skida1, Tex264, Trappc9, S1pr1, Rrbp1, Cfap45, Snx12, Slx4, Slc25a4, Syngr1, Akip1, Itga6, Svil, Tmem219, Nfam1,
Acap1, Cspg4b, Aqp3, Tdh, Vim, Rps13, Tgfbr3l, Maml2, C1ra, Zfp74, Nt5m, Uba2, Ghr, Cyp2d22, Mettl16, Septin14, Ccnjl, Mob1a, Gpsm1, Nsd3, Sfxn5, Ankrd10, Tc2n, Slc30a7, Gart,
Abcg1, Ly96, Pnrc1, Cenpo, Ankrd24, Gpr150, Ccser2, Kif17, Fbxo33, Icam1, Tenm1, Scamp5, Lmo4, Krt42, Med18, Lpp, Hey2, Yipf1, Ccdc47, Serpina3i, Sulf1, 4933407L21Rik, Nexmif, Acad11, Gchfr,
Cmtm7, Eln, Wapl, Zfp553, Zfp36l3, Mex3a, Shb, Entrep3, Hdac4, Septin3, Dpm1, Stpg1, Large2, Naaladl2, Eomes, Cul9, Prpf38a, St8sia5, Acin1, Rhpn1, Gm14412, Chst13, Nadsyn1, Csnk1a1, Plcxd1,
Baiap2, Snrnp40, Tipin, Ccdc85a, Bcat2, Cpa2, Psmg4, Rimbp2, Tbc1d14, Ndufaf3, Tfe3, Ina, Mtmr3, Tlcd3a, Tmem198b, Stk33, Tnfaip2, Stx1a, Emx2, Zfp268, Slc49a3, Prss52, Mettl23, Dnajb6, Ackr4,
Trim12c, Abcd4, Mogat2, Lrrc15, Gpkow, Prelid1, Pofut1, Slc1a1, Lamtor1, Dus4l, Rab38, Bcl7c, Clk4, Cldn4, Mapk8ip1, Socs1, Tmf1, Sall2, Trabd, Lynx1, Odad4, Neurod2, Ttl, Pik3r1, Ncoa7,
Kdm6b, Ptpn3, Trf, Zfp663, Plod3, Hdac9, Cenpb, Myef2, Ggt1, Zmym3, Erap1, Jmjd1c, Rusc1, Dynlt4, Naa30, Prkn, Iba57, Acp7, Phb1, Usp37, Klf11, Atxn7l1, Ulk2, Vps4a, Psma7,
Otx1, Gstm1, Tlcd5, Mtus1, Cdhr4, Spmap2l, Fgf9, Siah1b, Ybx1, Itga9, Clic3, Smim33, B3gnt3, Aqp8, Kcnk12, Ndufb6, Gtf2ird2, Hmg20b, Gimap5, Spic, Acss1, S100a16, Muc1, Herc6, Twnk,
Zfp579, Rhpn2, Rgs12, Dhx29, Bbs2, Nr2e1, Kansl3, Mex3c, Wsb2, Pacsin3, Tlcd2, Pheta1, Scyl1, St6galnac2, Scmh1, Ttc17, Dnajb4, Zfp998, Zswim1, Nr4a1, Hnrnpdl, Txndc17, Stk38, Pdk4, Kcnh2,
Adap1, Gm21992, Cisd3, Rnmt, Bola2, Prelid2, Rbbp5, Lrrc72, Jade3, Etv1, Marchf7, Cryba4, Gsk3b, Pcp4l1, Zfp658, Pitx2, Abhd11, Dlgap4, Ndufa12, Aldh16a1, Atp5pb, Eya2, Gata6, Tubal3, Oxct2b,
Dnajc13, Rab5a, Agtrap, Lamb2, Adam1b, Bmal1, Tnfrsf13c, Trmt44, Prdx6, Dennd2d, U2surp, Snx11, Src, Zbtb45, Lefty1, Alg13, Mnt, Esam, Chchd2, Etnk1, Akap9, Klhl15, Rap1gap2, Gfer, Dtd1,
Helb, Tfpi, Got1, Kcnip4, Cltb, Hspb1, Ptov1, Rps23rg1, Meis2, Simc1, Creb3, Arhgap12, Olig1, Klhl36, Fzd2, Capn3, Oas1d, Prr14, Exd1, Cpeb1, Ssmem1, Dmtf1, Brsk1, Ggta1, Morc2b,
Fxyd4, Cdc73, Tmc8, Cdca7l, Mob2, Pitpnm3, Rab11fip5, Alpl, Lnx2, Pcdhgc4, Cdc34, Eif4enif1, Vcan, Zap70, Palm3, Zfr, 4930408O17Rik, Supt6, Eif4e1b, Tnfrsf22, Mdfi, Arsi, Rnaseh2a, Adipor2, Mtrf1,
Mindy1, Abcd1, Tsc2, Slc7a5, Syt3, Hemk1, Sft2d1, Zp3, Mageb3, Glipr2, Bptf, Marcks, Sgo1, Flrt2, Clk3, Msh4, Lvrn, Sarnp, Rai1, Banp, Rabgap1, Wdr13, Rps6kc1, Prdm15, Xrcc3,
Plat, Nlrc4, Ltk, Dnajc7, Hspa8, Mob3c, Fgf17, Pias3, Lrpap1, Galnt12, AI854703, Tk1, Eddm13, Duoxa2, Plekhh1, Actl6a, Chrnb4, Mt2, Sec14l1, Rmp64, Chmp1b2, Dusp14, Ptdss2, Tspo, Nfkb1,
Nos1, Armc9, Osbp, Bahcc1, Ogfrl1, Slc13a5, Polr3d, Itpk1, Accsl, Dnm2, Mrpl37, Spred2, Adamtsl4, Mtm1, Cd300c, Akr7a5, Drosha, Tbca, Gcnt2, C1d, Rabgap1l, Thsd7b, Cldn9, Ttc8, Mast3,
Il6st, Gjc1, Ptprr, Btbd19, Prex2, Lypla2, Klf3, Nkiras2, Jkamp, Lonrf1, Actr1b, Has3, Elk3, Nsun5, Mcf2l, Sorbs2, Sema6b, Nyap1, Endov, Emilin2, Dennd2c, Plekha7, Irgm1, Zfp46, Pnpla2,
Apod, Pfn4, Lnpep, Ccdc125, Ca14, Gne, Stil, Etv4, Abcd3, Dexi, Gimap7, Klhl5, Slc60a2c, Or10p22, Cyb5r1, Gm15557, Rpl22, Med16, Deup1, Puf60, Mef2b, Kcnab2, Letmd1, Rcn3, Depdc7,
Bcas1, Ube2i, Rrp36, Wnt4, Frmd4b, Hmgxb4, Abcd2, Crmp1, Rgs3, Wwox, Gm20708, Fgfbp1, Acp6, Abo, Ogt, Pcbp3, Zfp385c, Rbm25, Bmp8a, Tcf7l2, Casz1, Nr1h2, Plaat3, Col6a6, Elfn1,
Emc9, Lrrc41, Abhd4, Khdrbs3, Lpar2, Zc3h12c, Oxct1, Bpnt2, Ca3, Nphp1, Thbs3, Mpp3, Lhfpl4, Klc1, Chp1, Cpne2, Rfx3, Armcx1, Jakmip1, Tnk1, Mrps33, Tbx3, Ncam1, Kctd15, Trappc5,
Ltbp4, Zxdc, Hnf1b, Dph5, Ptbp3, Polr3g, Trim2, Cdc42ep3, Rif1, Akt1, Cox4i1, Serf2, Cnot3, Fkbp8, Mkrn2os, Tdg, Fhad1, Hmgn5, Sgms2, Vash2, Pigz, Amacr, Mov10, Atp2c1, Parva,
Klk1, Dab2ip, Kdm4a, Laptm5, Snx10, Fsbp, Kmt5c, Eps8l2, Cntnap2, Epn2, Tex26, Pura, Tm4sf1, Lnx1, Tbc1d15, Sacs, Pmis2, Slc7a9, Klhdc3, Tspyl5, Rph3al, Mpnd, Skic3, Pakap, Adap2,
Phyhd1, Mta3, Gin1, Tspan17, Myh14, Mettl21a, Cacna1g, Stxbp4, Epc1, Limk2, Ralgapa1, Trmt1, Pycr1, Vps45, Dnah6, Adam12, Ksr2, Nr6a1, Alg8, Filip1, Nsmaf, Pknox1, Cfap36, Fabp7, Lmnb1,
D3Ertd751e, Snx24, Shc1, Nadk, Frrs1, Dll1, Slc35f2, Mrfap1, Mfsd2a, Chmp5, Pagr1a, Lpar5, Sptssb, Cnot11, Nr2c1, Fut10, Tfeb, Gnas, Ctsc, Isyna1, Ccdc174, Plcb3, Rimklb, Mapkapk2, Samd12,
Fam53b, Ccng1, Zmynd8, Sox10, Kcnc2, Lipm, Hif3a, Ran, Rmnd5a, Mif, Pde7b, Kcnj4, Ivns1abp, Madd, Arhgap36, Col20a1, Slc5a4a, Gpr35, Tmem94, Mdm4, Parp2, Scamp1, Cited2, Fxyd5, Tlk2,
Fmc1, Liph, Csnk1e, Cks1b, Ddx42, Stau1, Spaca6, Tmsb4x, Acadm, Fndc1, Paqr9, Aen, Prkca, Sbno1, Hrob, Sox8, Zbtb6, Ptges3, Hck, Map4k5, Zfpl1, Tbc1d32, Tmed10, Pgm2, Gltp,
Flvcr2, Mdga1, Anapc10, Rapgef1, Lrrfip1, Abr, Zfp563, Lypd3, Gas2l3, Ccdc32, Selenof, Trir, Mageb16, Rpl12, Bbc3, Cpne9, Anxa7, Khdc3, Prtn3, Tor3a, Foxf1
